Organism: Homo sapiens
Source: ChEA3 tissue library, cervix
Content: genes co-expressed with the factor in samples of this tissue

Co-expressed genes (300):
RPL37P3, UQCRHP3, KNOP1P5, RP5-1097F14.1, RP11-64C12.9, UNC93B5, OR7E86P, NDUFS5P3, MTCO1P7, HNRNPCL4, RPSAP62, TUBB8P10, ATP5F1AP2, RPSAP32, RP11-326E7.1, PNMT, UNC93B7, RP11-778J16.2, RP11-471B18.1, AC111200.7, RPL18AP8, RP11-669B18.1, RBP4, CTD-2325A15.3, MTND2P9,
RP5-860F19.8, GOLGA8CP, TUBB1P1, RP11-57C13.5, RPL35P8, CTA-268H5.9, BTF3P13, RP11-158N24.1, RP1-13D10.3, RPL7AP4, RP11-813P10.2, SCCPDH, RPL12P34, GPR119, RP5-878I13.1, DNM1P28, LL22NC03-22A12.9, KRT8P49, CTD-2054N24.1, HNRNPA1P39, KRT18P66, CTD-2545G14.7, KRT8P31, RPSAP27, RPL37P15,
FKBP4P8, RP11-115A15.2, RPL37P2, KRT18P28, AC104534.3, AK6P1, RPL22P22, RP1-212G6.4, MAOB, RP4-725G10.3, PRG4, CCDC42, SPATA31F1, RPS27P27, RP11-415K20.1, HNRNPA1P44, KRT18P56, RPSAP7, RPS24P1, PPIAP31, KRT18P10, AC009963.6, AHRR, RPL7AP14, KRT8P36,
KRT18P23, RP11-646I19.1, KRT18P50, KRT18P65, MTND6P22, KRT18P42, MGAT2P1, RP4-595K12.1, RP11-688D15.1, RP11-815N9.2, KRT18P32, RP11-677O4.5, TSPY2, KB-1090H4.2, KRT18P8, OR52Q1P, HMGN1P19, CHST13, GAPDHP74, RP1-15D7.1, RP11-441M10.1, KRT18P64, DACT2, RP11-269C4.1, GLRXP3,
FGL1, RP11-692N5.2, OR5BR1P, KRT8P1, YWHABP1, HNRNPA1P69, HNRNPA1P58, KRT18P38, RPL7AP8, KRT18P40, KATNBL1P4, STMN1P2, AC005017.2, RP11-183G22.1, HNRNPA1P55, HSPE1P16, SPANXC, TRMT112, MORF4L2, KRT18P19, KRT8P32, RPSAP63, MTND2P16, KRT8P7, RPL13AP23,
C20orf141, KRT8P14, OR4F8P, RP11-597A11.3, FNDC10, KRT18P47, RPSAP53, RP11-462L8.2, CDK7P1, RPSAP25, OR52A4P, E2F6P4, CLUHP8, OR5M8, PNPT1P2, BUD31P1, LARP7P4, OR7A3P, OR9G9, RP11-386B1.1, TSPY17P, RP11-626A5.2, RP11-382M14.1, HNRNPA1P28, RP11-72J9.1,
SNX33P1, AC026271.5, YBX1P6, MTND5P11, RP11-133N21.12, KRT18P1, FGG, CYCSP49, RP4-535B20.2, ARF1P1, RPSAP3, AC007163.1, PIGFP3, RPL27AP8, KRTAP9-8, PKP4P1, CETP, HNRNPA1P72, RP11-573G6.2, AC097713.5, EIF3CL, OR2L9P, RP11-108B14.1, AC009313.2, CCT5P2,
SNRPCP2, RPSAP49, CTB-158E9.2, RP11-681H10.1, RNLS, HBD, RPL29P22, MTND6P16, RPL7P61, KRT8P8, RP11-388G3.1, RPSAP45, HMGN5, PA2G4P2, GAPDHP40, RP11-326L9.2, RP11-494M8.1, AP000350.10, RP11-30K9.7, AC087650.1, RP11-843B15.3, RP5-1106E3.1, FTLP19, KRT8P22, LDHAP7,
UBE2SP1, HNRNPA1P20, RP11-79L9.2, HMGB1P38, RP11-408E5.4, RP11-204E4.4, RPL7P58, LCE1F, RP11-124D9.1, HNRNPA1P67, KRT18P11, PTP4A1P1, PPIAP33, MESTP2, RP11-493E3.2, HNRNPA1P64, PPIAP26, EEF1A1P32, RPL27AP5, EEF1GP1, KRTAP12-2, PLSCR5, RP11-173A6.2, MYO5BP2, RPS26P6,
MTND4P6, UQCRFS1P1, RPL4P1, RP11-45D17.1, KRT25, GAPDHP58, SAPCD2P1, BANF1, CTD-2045M21.1, GAPDHP64, AC098826.4, RPS20P10, VN1R9P, ADAM20P2, RP11-793I11.1, STEAP4, KRT18P16, KRT8P23, MTND1P22, SPSB4, TUBBP2, FTMT, RP11-497J7.2, AC073135.2, HNRNPA3P16,
RANP6, CTD-2228K2.1, FCN2, EEF1A1P33, EIF5AL1, RP11-778D9.4, RP4-545C24.5, FADS2B, STYXL2, LBP, RP11-388M20.7, NPM1P4, LDOC1, AC007325.4, PCLAF, PPIAP11, LAMTOR3P1, CYCSP45, PPIAP7, KRT18P27, FAM47A, OR2L3, MTND4P12, RPS4XP15, RP11-63K6.5,
KRT18P13, RPL7AP26, HNRNPA1P74, CCNB1IP1P3, TNFRSF11B, IGBP1P3, ALPP, RP11-226L15.1, EXTL2P1, GPR33, KRT8P45, GLULP4, RP11-126F18.2, BCRP3, LDHAP3, INHA, DNAJA1P6, KRT18P22, HNRNPA1P27, PPP1R14BP3, FOXD4L1, HNRNPA1P23, MTCO1P45, SPZ1, MTND6P3

Transcription factor: FOXI1 (forkhead box I1)
